Relations of Homo sapiens STARD13 in MSigDB transcription factor motif sets, through Pathway Commons

STARD13 has its expression controlled by ATF2; ATF3; EBF2; EGR1; EGR2; EGR3; EGR4; ELF2; ELK1; ESRRA; ETS1; ETS2; ETV7; FOXD3; FOXF2; FOXJ1; FOXO3; FOXO4; GABPA; GABPB2; GTF3A; HSF1; JUN; KAT2B; LEF1.
STARD13 has its expression controlled by LMO2; MAX; MYC; MYOD1; MYOG; NFIL3; PAX4; PCBP1; PDX1; PTF1A; REPIN1; SF1; SP1; SPI1; SRF; TAL1; TCF3; TCF4; TFAP4; TFCP2; VSX1; ZBTB14; ZEB1.